phenol-containing compound biosynthetic process
Homo sapiens, Harmonizome dataset GO Biological Process Annotations 2023

The chemical reactions and pathways resulting in the formation of a phenol, any compound containing one or more hydroxyl groups directly attached to an aromatic carbon ring. (Gene Ontology, GO_0046189)

Link: http://amigo.geneontology.org/amigo/term/GO_0046189
Set type: biological process
Association: gene-biological process associations from curated gene annotations
Measurement: association by literature curation

Genes (11):
ASIP, CITED1, DBH, DDC, MOXD1, MOXD2P, OCA2, TPH1, TRPC1, TYR, TYRP1
